microRNA set: 2022-09-06 00:00:00
Species: Homo sapiens
Database: miEAA, miRTarBase mature

microRNAs (34):
hsa-miR-619-5p hsa-miR-5087 hsa-miR-6733-5p hsa-miR-8068 hsa-miR-622 hsa-miR-6739-5p hsa-miR-4455 hsa-miR-4784 hsa-miR-4646-5p hsa-miR-6758-5p hsa-miR-133a-3p hsa-miR-2277-5p hsa-miR-3150b-3p hsa-miR-6506-5p hsa-miR-6856-5p hsa-miR-1-3p hsa-miR-574-5p hsa-miR-3192-5p hsa-miR-133b hsa-miR-3153 hsa-miR-6867-5p hsa-miR-204-3p hsa-miR-212-5p hsa-miR-508-5p hsa-miR-3925-3p
hsa-miR-1306-3p hsa-miR-6077 hsa-miR-873-5p hsa-miR-3942-3p hsa-miR-5695 hsa-miR-4314 hsa-miR-3178 hsa-miR-29b-2-5p hsa-miR-4668-5p
